Relations of Homo sapiens PWWP3B in curated interaction databases, through Pathway Commons

PWWP3B interacts with BCAR1 (BioGRID) [PMID 33001583]; H3C1 (BioGRID) [PMID 26912663]; H3C10 (BioGRID) [PMID 26912663]; H3C11 (BioGRID) [PMID 26912663]; H3C12 (BioGRID) [PMID 26912663]; H3C2 (BioGRID) [PMID 26912663]; H3C3 (BioGRID) [PMID 26912663]; H3C4 (BioGRID) [PMID 26912663]; H3C6 (BioGRID) [PMID 26912663]; H3C7 (BioGRID) [PMID 26912663]; H3C8 (BioGRID) [PMID 26912663]; RNF123 (BioGRID) [PMID 29676528]; THRAP3 (IntAct/BioGRID) [PMID 30021884].